Disease: pleural empyema
Species: Homo sapiens
Database: Alliance of Genome Resources disease annotations
Description: A soft tissue infectious disease that involves accumulation of pus in the pleural cavity as a result of infection within the lung (pneumonia) or a lung abscess spreading into the space. The symptoms include cough, fever, chest pain, sweating and shortness of breath.
Identifier: DOID:3798
Synonyms: abscess of pleural cavity; abscess of thorax; chest empyema; empyema of pleura; empyema of pleura without fistula; empyema with fistula
Parent terms: is a pleural disease; is a Empyema; is a Respiratory Tract Infections
Evidence codes: IDA direct assay; IEA electronic annotation; IEP expression pattern

Associated genes (3):
- PLAU (plasminogen activator, urokinase): implicated, IDA PMID:20304453
- TNC (tenascin C): marker, IEP PMID:10950882
- TREM1 (triggering receptor expressed on myeloid cells 1): implicated via orthology, IEA based on Trem1 (Rno)
